optic glomerulus of the PVLP
Drosophila melanogaster, Alliance of Genome Resources curated wild-type expression

Any optic glomerulus (FBbt:00003698) that is part of some posterior ventrolateral protocerebrum (FBbt:00040042).

Identifier: FBbt:00007582
Parent terms: is a optic glomerulus; part of posterior ventrolateral protocerebrum

Genes expressed here (1):
- Tlk (Tousled-like kinase): (adult stage, in situ reporter) PMID:26762251
